# clypeo-labral disc primordium

Organism: Drosophila melanogaster
Source: Alliance of Genome Resources curated wild-type expression

Primordium of the dorsal closure and late embryo that will give rise to the clypeo-labral imaginal disc, and hence, the adult structures that develop from this disc.

Genes expressed here (5):
- esg (escargot): (embryonic stage 16, RNA in situ); (embryonic stage 13, RNA in situ); 2 more
- heca (headcase): (embryonic stage 15, in situ reporter) PMID:8575315
- Pgant2 (Polypeptide N-Acetylgalactosaminyltransferase 2): (embryonic stage 13, RNA in situ); (embryonic stage 14, RNA in situ); 2 more
- Rx (Retinal Homeobox): (embryonic stage 13, immunohistochemistry) PMID:12871701
- shg (shotgun): (embryonic stage 14, RNA in situ); (embryonic stage 13, RNA in situ); 2 more

Identifier: FBbt:00005514
Synonyms: adult clypeo-labral primordium; clypeolabral disc primordium; embryonic primordium of adult clypeo-labral structure
Parent terms: is a imaginal disc primordium; is a anterior ectoderm derivative
